Organism: Mus musculus
Source: miEAA, miRBase Seed family mature

microRNAs (1):
- mmu-miR-703

microRNA set: AAACCUU
